chr13 113035983 113037624
Mus musculus, miEAA, miRBase Cluster precursor

microRNAs (3):
mmu-mir-449a mmu-mir-449c mmu-mir-449b
